GO term: transcription elongation-coupled chromatin remodeling
Species: Aspergillus nidulans FGSC A4
Database: Gene Ontology annotations
Description: A chromatin remodeling process that reestablishes the chromatin structure following the passage of RNA polymerase II during transcription elongation, thus preventing cryptic transcription initiation.
Identifier: GO:0140673
Synonyms: co-transcriptional chromatin reassembly; euchromatin maintenance during transcription elongation; maintenance of chromatin integrity during transcription elongation by RNAPII; maintenance of transcriptionally active chromatin during transcription elongation; transcription elongation coupled chromatin remodeling; transcriptional elongation-coupled chromatin remodeling
Parent terms: is a chromatin remodeling; part of transcription elongation by RNA polymerase II
Aspect: biological process
Evidence codes: IBA biological aspect of ancestor; IEA electronic annotation

Genes annotated directly (4):
- spt6 (chromatin-remodeling histone chaperone SPT6): involved in, IEA
- ANIA_07905 (NAD(P)-dependent oxidoreductase): involved in, IBA
- spt4 (transcription elongation factor SPT4): involved in, IEA
- spt16 (chromatin-remodeling protein SPT16): involved in, IBA
